Organism: Homo sapiens
Source: Alliance of Genome Resources disease annotations
Evidence codes: IAGP association of genotype and phenotype

Associated genes (1):
- TP63 (tumor protein p63): implicated, IAGP PMID:11462173; IAGP PMID:23736768; IAGP

Disease: split hand-foot malformation 4
A split-hand/foot malformation that has material basis in heterozygous mutation in the TP63 gene on chromosome 3q28.
Identifier: DOID:0090023
Synonyms: SHFM4
Parent terms: is a autosomal dominant disease; is a split hand-foot malformation
